# Signaling by Rho GTPases, Miro GTPases and RHOBTB3

Organism: Rattus norvegicus
Source: Reactome, Enrichment Map gene sets
Note: members projected from human orthologs

Genes (605):
Aaas, AABR07032856.1, Abcd3, Abi1, Abi2, Abl1, Abl2, Abr, Acbd5, Actb, Actc1, Actg1, Actn1, Actr2, Actr3, Add3, Ahctf1, Akap12, Akap13, Aldh3a2, Als2, Amigo2, Ankfy1, Ankle2, Ankrd26,
Anln, Ar, Arap1, Arap2, Arap3, Arfgap3, Arhgap1, Arhgap10, Arhgap11a, Arhgap12, Arhgap15, Arhgap17, Arhgap18, Arhgap19, Arhgap20, Arhgap21, Arhgap22, Arhgap23, Arhgap24, Arhgap25, Arhgap26, Arhgap27, Arhgap28, Arhgap29, Arhgap30,
Arhgap31, Arhgap32, Arhgap33, Arhgap35, Arhgap4, Arhgap40, Arhgap42, Arhgap44, Arhgap45, Arhgap5, Arhgap8, Arhgap9, Arhgdia, Arhgdib, Arhgdig, Arhgef1, Arhgef10, Arhgef10l, Arhgef11, Arhgef12, Arhgef15, Arhgef16, Arhgef17, Arhgef19, Arhgef2,
Arhgef25, Arhgef26, Arhgef28, Arhgef3, Arhgef39, Arhgef5, Arhgef6, Arhgef7, Arhgef9, Arl13b, Armcx3, Arpc1a, Arpc1b, Arpc2, Arpc3, Arpc4, Arpc5, Atp6ap1, Aurkb, B9d2, Baiap2, Baiap2l1, Baiap2l2, Basp1, Bcap31,
Bcr, Birc5, Bltp3b, Brk1, Btk, Bub1, Bub1b, C1qbp, Calm3, Capzb, Cav1, Cavin1, Ccdc88a, Ccne1, Ccp110, Cct2, Cct6a, Cct7, Cdc20, Cdc25c, Cdc37, Cdc42, Cdc42bpa, Cdc42bpb, Cdc42ep1,
Cdc42ep2, Cdc42ep3, Cdc42ep4, Cdca8, Cenpa, Cenpc, Cenpe, Cenpf, Cenph, Cenpi, Cenpk, Cenpl, Cenpm, Cenpn, Cenpo, Cenpp, Cenpq, Cenpt, Cenpu, Cep97, Cftr, Chn2, Cit, Ckap4, Ckap5,
Ckb, Clasp1, Clasp2, Clip1, Cltc, Cops2, Cops4, Cpd, Cpne8, Cpsf7, Csk, Cul3, Cyba, Cybb, Cyfip1, Cyfip2, Daam1, Dbt, Ddrgk1, Ddx39b, Def6, Depdc1b, Diaph1, Diaph3, Dlc1,
Dlg4, Dlg5, Dnmbp, Dock10, Dock11, Dock2, Dock3, Dock4, Dock5, Dock6, Dock7, Dock8, Dsg1, Dsg2, Dsn1, Dsp, Dst, Dvl1, Dvl2, Dvl3, Dync1h1, Dync1i1, Dync1i2, Dync1li1, Dync1li2,
Dynll1, Dynll2, Ect2, Efhd2, Elmo2, Emc3, Emd, ENSRNOG00000062927, ENSRNOG00000066901, Epha2, Epsti1, Ercc6l, Esyt1, Evl, Faf2, Fam135a, Fam13a, Fam13b, Fam169a, Fam91a1, Farp1, Farp2, Fermt2, Fgd1, Fgd2,
Fgd3, Fgd4, Fgd5, Filip1, Flna, Flot1, Flot2, Fmnl1, Fmnl2, Fmnl3, Fnbp1, Frs2, Frs3, Garre1, Gfod1, Git1, Git2, Gja1, Gmip, Gna13, Golga2, Golga3, Gopc, Gps1, Grb2,
Grb7, H2ab2, H2ac10, H2ac18, H2ac4, H2aj, H2ax, H2az2, H2bc1, H2bc12, H2bc27, H3c15, H3f3b, H4c1, Hgs, Hint2, Hist1h2bc, Hist1h2bo, Hist1h2bq, Hmox2, Hnrnpc, Hsp90aa1, Hsp90ab1, Hspe1, Htr7,
Incenp, Iqgap1, Iqgap2, Iqgap3, Itgb1, Itgb3bp, Itsn1, Itsn2, Jag1, Jup, Kalrn, Kdm1a, Kdm4c, Kidins220, Kif14, Kif18a, Kif2a, Kif2b, Kif2c, Kif5a, Kif5b, Klc1, Klc2, Klc3, Klc4,
Knl1, Kntc1, Ktn1, Lamtor1, Lbr, Lck, Letm1, Limk1, Lin7b, Lman1, Lmnb1, Lrrc41, Maco1, Mad1l1, Mad2l1, Map3k11, Mapk1, Mapk11, Mapk14, Mapk3, Mapre1, Mcam, Mcf2, Mcf2l, Mfn1,
Mfn2, Mis12, Mospd2, Mpp7, Mrtfa, Msi2, Mtmr1, Mtr, Mtx1, Muc13, Myh10, Myh14, Myh9, Myl12b, Myl6, Myl9, Mylk, Myo19, Myo6, Myo9a, Myo9b, Ncf1, Ncf2, Ncf4, Nck1,
Nck2, Nckap1, Nckap1l, Nckipsd, Ncoa2, Ndc80, Nde1, Ndel1, Ndufa5, Ndufs3, Net1, Nf2, Ngef, Nhs, Nipsnap2, Nisch, Nox1, Nox3, Noxa1, Noxo1, Nsfl1c, Nsl1, Nudc, Nuf2, Nup107,
Nup133, Nup160, Nup37, Nup43, Nup85, Nup98, Obscn, Ocrl, Ophn1, Osbpl11, Pafah1b1, Pak1, Pak2, Pak3, Pak4, Pak5, Pak6, Pard6a, Pard6b, Pcdh7, Pde5a, Pdpk1, Peak1, Pfn1, Pfn2,
Pgrmc2, Phip, Picalm, Pik3c3, Pik3ca, Pik3r1, Pik3r2, Pik3r3, Pik3r4, Pin1, Pkn1, Pkn2, Pkp4, Pld1, Pld2, Plekhg1, Plekhg2, Plekhg3, Plekhg5, Plekhg6, Plk1, Plxna1, Plxnb1, Plxnd1, Pmf1,
Ppp1cb, Ppp1cc, Ppp1r12a, Ppp1r12b, Ppp1r14a, Ppp2ca, Ppp2cb, Ppp2r1a, Ppp2r1b, Ppp2r5a, Ppp2r5b, Ppp2r5c, Ppp2r5d, Ppp2r5e, Prag1, Prc1, Prex1, Prex2, Prkca, Prkcb, Prkcd, Prkcz, Ptk2, Ptk2b, Ptpn13,
Rab7a, Rab9a, Rab9b, Rac1, Rac2, Racgap1, Ralbp1, Ralgapa1, Ranbp2, Rangap1, Rasal2, Rasgrf2, Rbbp6, Rbm39, Rbmx, Rcc2, Rhoa, Rhob, Rhobtb1, Rhobtb2, Rhobtb3, Rhod, Rhof, Rhog, Rhoh,
Rhoj, Rhoq, Rhot2, Rhou, Rhov, Rhpn1, Rhpn2, Rnd1, Rnd2, Rnd3, Rnf20, Rock1, Rock2, Rps27, Rras2, Rtkn, S100a8, S100a9, Sack1b, Samm50, Scai, Scfd1, Scrib, Sec13, Sema4f,
Senp1, Sfn, Sgo1, Sgo2, Sh3bp1, Sh3rf1, Shmt2, Ska1, Ska2, Ska2l1, Slc1a5, Slc4a7, Slitrk5, Slk, Snap23, Sos1, Sos2, Sowahc, Spata13, Spc24, Spc25, Spdl1, Spen, Sptan1, Sptbn1,
Src, Srf, Srgap1, Srgap2, Srgap3, Srrm1, Stam, Stam2, Stard13, Stard8, Stbd1, Steap3, Stip1, Stk10, Stk38, Stmn2, Stom, Stx5, Swap70, Syde1, Syde2, Tagap, Taok1, Taok3, Tax1bp3,
Tex2, Tfrc, Tiam1, Tiam2, Tjp2, Tmem59, Tmem87a, Tmod3, Tnfaip1, Tor1aip1, Tpm4, Tra2b, Trak1, Trak2, Trio, Trip10, Tuba1b, Twf1, Txnl1, Uaca, Ubxn11, Vamp3, Vangl1, Vangl2, Vapb,
Vav1, Vav2, Vav3, Vcp, Vhl, Vim, Vma22, Vrk2, Wasf1, Wasf2, Wasf3, Wdr11, Wdr6, Whamm, Wipf1, Wipf3, Wwp2, Xpo1, Ykt6, Ywhab, Ywhae, Ywhag, Ywhah, Ywhaq, Ywhaz,
Zap70, Zfp512b, Zw10, Zwilch, Zwint

Identifier: 10184021
